Set: ESA1
Organism: Saccharomyces cerevisiae
Source: YeastEnrichr library PPI Hubs BioGRID 2018
Set type: interaction partners of the named gene

Genes (203):
ABP140, ABZ1, ACT1, ADD66, ADH1, AFG2, ALA1, APA2, APP1, ARF1, ARP4, ASF1, ATG11, ATG3, BBP1, BDF2, BFA1, BLM10, BMH1, BMH2, BNI5, BRX1, BUB2, CCR4, CCT2,
CCT4, CCT8, CDC12, CDC14, CDC3, CDC31, CDC34, CHS5, CHZ1, CLU1, CMD1, CNM67, COP1, CRM1, CTF4, CUB1, CUE3, DBP10, DBP6, DEF1, DHH1, DON1, DPH2, EAF1, EAF3,
EAF5, EAF6, EAF7, EDE1, EFM5, ELF1, EPL1, ESA1, FKS1, FMP40, FPR3, GCD11, GCN1, GDE1, GDS1, GLK1, GPH1, GRX4, GSY2, GUS1, HAA1, HAC1, HBS1, HCA4, HCR1,
HEF3, HHF1, HHF2, HHT1, HHT2, HIF1, HOG1, HSP104, HTA1, HTA2, HTB1, HTB2, HTZ1, IES2, IMP2, KAP123, KAP95, KRI1, LSG1, LSM1, LSM12, LSP1, MDM36, MDM38, MET16,
MFT1, MIR1, MOT1, MSC6, MSN2, MSN4, NAB2, NAB3, NAP1, NEJ1, NEW1, NMT1, NNT1, NOP4, NPL6, NUD1, OLA1, OTU2, PAB1, PBP1, PBP4, PCK1, PDX3, PLP2, PRE10,
PRE6, PRO3, PRP19, PRS1, PUF3, RAP1, RNR4, RPL31A, RPL8A, RPN1, RPN11, RPN3, RPN4, RPS12, RPT1, RPT5, RSC8, SAC6, SAP185, SAR1, SAS10, SBP1, SEC13, SEC21, SEC24,
SEC26, SEC27, SEC28, SEC7, SHS1, SIP2, SIP5, SKG6, SKI8, SKP1, SOL1, SPB1, SPC110, SPC29, SPC42, SPT16, SPT5, SPT6, SRP1, SSB1, SSB2, SSE1, STH1, STM1, SVF1,
SWC4, SXM1, TAF12, TAP42, TCP1, THS1, TIF3, TRA1, TUB1, TUB2, UBP15, UME1, URN1, UTP14, VOA1, VPS75, WHI5, YAF9, YAP1, YER134C, YGR017W, YLF2, YLR257W, YLR345W, YMR196W,
YNG2, YPR089W, YSW1
